purine nucleobase biosynthetic process
Bos taurus, Gene Ontology annotations

The chemical reactions and pathways resulting in the formation of purine nucleobases, one of the two classes of nitrogen-containing ring compounds found in DNA and RNA, which include adenine and guanine.

Identifier: GO:0009113
Synonyms: purine base anabolism; purine base biosynthesis; purine base biosynthetic process; purine base formation; purine base synthesis
Parent terms: is a purine nucleobase metabolic process; is a nucleobase biosynthetic process; is a purine-containing compound biosynthetic process
Child terms with annotated genes: purine nucleobase salvage (4); adenine biosynthetic process (2); guanine biosynthetic process (2); hypoxanthine biosynthetic process (3)
Aspect: biological process
Evidence codes: IEA electronic annotation

Genes annotated directly (2):
- PPAT (phosphoribosyl pyrophosphate amidotransferase): involved in, IEA
- GART (phosphoribosylglycinamide formyltransferase, phosphoribosylglycinamide synthetase, phosphoribosylaminoimidazole synthetase): involved in, IEA

Further genes annotated to more specific terms (5):
E1BA06, HPRT1, ADA, APRT, PRPS1
